microRNA set: RCOR3
Species: Homo sapiens
Database: miEAA, NPInter mature

microRNAs (37):
hsa-miR-106a-3p, hsa-miR-181b-3p, hsa-miR-183-3p, hsa-miR-186-3p, hsa-miR-203a-3p, hsa-miR-204-5p, hsa-miR-211-5p, hsa-miR-214-5p, hsa-miR-29a-3p, hsa-miR-3146, hsa-miR-3185, hsa-miR-335-3p, hsa-miR-338-3p, hsa-miR-33a-3p, hsa-miR-34a-3p, hsa-miR-34c-3p, hsa-miR-409-3p, hsa-miR-4262, hsa-miR-4282, hsa-miR-449a, hsa-miR-449b-3p, hsa-miR-449c-3p, hsa-miR-450b-3p, hsa-miR-486-3p, hsa-miR-513a-3p,
hsa-miR-543, hsa-miR-545-3p, hsa-miR-551a, hsa-miR-554, hsa-miR-589-3p, hsa-miR-601, hsa-miR-615-3p, hsa-miR-630, hsa-miR-664a-3p, hsa-miR-7-1-3p, hsa-miR-7-2-3p, hsa-miR-762
